Organism: Caenorhabditis elegans
Source: WormEnrichr library Coexpression Predicted GO Cellular Component 2018
Set type: genes predicted for the term from their co-expression with genes already linked to it

Genes (169):
abi-1, acly-2, acs-4, air-1, aka-1, atx-3, car-1, cas-2, cdc-25.1, cdc-48.1, cdc-48.2, cdt-2, cec-10, ced-3, cgh-1, chl-1, clk-2, cpar-1, cpb-1, cpb-3, cyb-2.1, cyb-2.2, cye-1, dab-1, daf-18,
deps-1, dgtr-1, dna-2, dog-1, drp-1, edc-3, efa-6, egg-4, egg-5, eif-2A, exo-3, F25G6.9, F26F2.7, F44E7.4, F52B5.2, fsn-1, gla-3, gld-1, gld-3, gld-4, glh-2, glh-3, glp-1, gls-1, gon-14,
gpd-1, gpd-4, gtbp-1, hcp-1, him-1, him-17, him-3, him-6, hira-1, hmg-12, hop-1, hpr-17, hrde-1, hsr-9, htp-3, hxk-1, icp-1, ifet-1, ima-1, ima-2, imb-3, kca-1, klp-19, lex-1, lin-41,
M116.5, mcm-2, meg-1, meg-2, meg-4, mes-1, mex-1, mex-5, mex-6, mre-11, mrp-4, msh-2, mut-14, mut-7, nasp-2, natc-1, neg-1, nfx-1, nish-1, nmy-2, npp-10, npp-9, ntl-2.2, num-1, oma-2,
orc-1, par-4, parp-1, pgl-2, plk-1, plk-2, pold-1, pole-1, pos-1, ppw-1, pqn-59, prg-1, psme-4, ptc-1, puf-5, puf-8, rad-54.L, rcor-1, rde-3, rga-3, rme-2, rnp-8, rpn-1, rpn-2, rpn-5,
rpn-9, rpt-1, rrf-3, rsa-2, rtel-1, sart-3, scc-1, sdha-2, sel-5, sep-1, smc-6, snpc-1.2, spd-2, spd-5, spn-4, srgp-1, such-1, sumv-1, sup-17, syp-4, T05H10.1, T12C9.7, tbc-2, tbp-1, tdc-1,
tdpt-1, tim-1, tpxl-1, uba-1, ufd-3, usip-1, usp28, vha-7, vps-35, wago-1, wdr-4, wdr-5.3, wee-1.3, wrn-1, ythc-2, zim-3, zyg-11, zyg-12, zyg-9

Gene set: P granule (GO:0043186)
